Organism: Aspergillus nidulans FGSC A4
Source: Gene Ontology annotations
Aspect: biological process
Evidence codes: IEA electronic annotation

Genes annotated directly (2):
- ANIA_01269 (putative mitochondrial carrier protein): involved in, IEA
- ANIA_10018 (putative mitochondrial carrier protein (Pet8)): involved in, IEA

GO term: S-adenosyl-L-methionine transmembrane transport
The directed movement of S-adenosyl-L-methionine across a membrane.
Identifier: GO:1901962
Synonyms: S-adenosylmethionine transmembrane transport; SAM transmembrane transport
Parent terms: is a S-adenosyl-L-methionine transport; is a transmembrane transport
